# Lung_not_cancer_Woodruff05_10genes

Organism: Homo sapiens
Source: GeneSigDB
Tissue: Lung not cancer
Study organism: Human
Platform: affy_U133A_2
Source paper: PMID 16166618, SuppTable21

SuppTable 2: 10 genes differentially expressed between subjects with stable asthma and healthy nonsmokers

Genes (7):
FAM13A, CDK11A, UPF3A, RBL2, E2F3, AKAP13, PPP1R10
